microRNA: hsa-miR-200c-3p (part 1 of 2)
Species: Homo sapiens
Database: DIANA-TarBase v9

Targets supported by CLASH, HITS-CLIP, PAR-CLIP, RNA-Seq, qCLASH (1):
SLC38A2

Targets supported by CLASH, qCLASH (1):
MT-ATP6

Targets supported by Chimeric fragments (2):
- RCN2 (reticulocalbin 2)
- SNRPB2 (small nuclear ribonucleoprotein polypeptide B2)

Targets supported by Chimeric fragments, HITS-CLIP, Luciferase Reporter Assay, PAR-CLIP, RNA-Seq, qCLASH, qPCR (1):
- PMAIP1 (phorbol-12-myristate-13-acetate-induced protein 1)

Targets supported by Chimeric fragments, HITS-CLIP, PAR-CLIP, RNA-Seq, qCLASH (1):
JUN

Targets supported by Chimeric fragments, RNA-Seq (1):
- CHMP2B (charged multivesicular body protein 2B)

Targets supported by ELISA, HITS-CLIP, Luciferase Reporter Assay, Western Blot (1):
FLT1

Targets supported by ELISA, HITS-CLIP, Western Blot (1):
KDR

Targets supported by HITS-CLIP (1309):
A1BG, AAK1, AARS1, ABAT, ABCB7, ABCC10, ABHD16A, ABHD3, ACAT1, ACBD5, ACER3, ACIN1, ACOT7, ACTR10, ACTR2, ACVR2A, ADAM22, ADAM23, ADAMTS9, ADCY2, ADCY3, ADCY9, ADCYAP1R1, ADD1, ADGRG6,
ADIPOR2, ADRB1, AFF3, AFF4, AFG3L2, AGAP1, AGFG1, AHI1, AJAP1, AK6, AKAP11, AKAP13, AKAP7, AKAP8L, ALDH1A3, ALDH6A1, ALG2, ALG6, ALG8, AMER2, ANGEL2, ANKRD12, ANKRD13C, ANKRD17, ANP32B,
AP1AR, APAF1, APBA1, APBB2, APBB3, APC, APPBP2, AQR, ARAP2, ARF6, ARFRP1, ARHGAP21, ARHGAP23, ARHGEF12, ARHGEF17, ARHGEF3, ARID1A, ARID2, ARID4B, ARK2N, ARL1, ARL15, ARL6, ARL8B, ARMC9,
ARMCX1, ARMCX2, ARPC5L, ARRDC3, ASAP1, ASB13, ASB3, ASDURF, ASH1L, ASXL1, ATAD2B, ATG2B, ATM, ATP10D, ATP13A2, ATP13A4, ATP5PO, ATP6V0A2, ATP6V1G2-DDX39B, ATRN, ATRX, ATXN1, ATXN2, ATXN7, ATXN7L1,
B3GALNT2, B3GNT2, BACH2, BAG4, BBS2, BBX, BCL11B, BDP1, BEND3, BHLHE40, BICD1, BLTP1, BMPR2, BOD1L1, BRF2, BRI3BP, BRWD3, BSN, BTBD7, BTK, C11orf87, C4orf33, C4orf46, C6orf120, C6orf62,
CACNA2D1, CACNB2, CACUL1, CADM2, CALCR, CALU, CAMK1D, CAMK2A, CAMK2G, CAMSAP2, CAND1, CASK, CBLL1, CBX4, CCDC126, CCDC144A, CCDC181, CCDC85C, CCND1, CCSAP, CCSER2, CDC25A, CDC42, CDC42BPA, CDCA4,
CDCA8, CDH10, CDH20, CDH6, CDK16, CDK2, CDK5R1, CDON, CDYL2, CECR2, CELF6, CENPF, CEP120, CEP350, CEP85L, CEP97, CFAP298, CGGBP1, CGNL1, CHD2, CHD4, CHD8, CHD9, CHKA, CHMP1B,
CILK1, CIT, CKAP5, CKLF, CLASP1, CLASP2, CLCN5, CLINT1, CLIP4, CLOCK, CLVS2, CMIP, CNDP2, CNN3, CNOT6L, CNST, CNTN1, CNTN4, CNTNAP4, COA5, COG3, COG6, COL1A2, COMMD3-BMI1, COP1,
COPB1, CORO1C, CORO7, CORO7-PAM16, CP, CPB1, CPEB3, CPM, CPSF2, CPSF7, CPT1A, CREB3L4, CREBRF, CS, CSDE1, CSMD3, CSNK1G1, CTDSPL2, CTNNAL1, CTNND2, CTTNBP2NL, CWC15, CWC25, CWF19L1, CYFIP1,
CYLD, CYP26B1, CYRIB, DAP3, DARS1, DBR1, DCAF1, DCAF13, DCAF8, DCBLD1, DCLRE1A, DCUN1D4, DCX, DDB1, DDIT4L, DDX1, DDX20, DDX39B, DDX3Y, DDX59, DDX6, DEK, DENND1B, DENND4B, DENND4C,
DEPDC1B, DERL1, DHX29, DHX40, DICER1, DIDO1, DIRAS2, DLG1, DMXL1, DNA2, DNAJC13, DNAJC18, DNAJC5, DOCK4, DOCK5, DOK5, DOLPP1, DOP1A, DORIP1, DOT1L, DPF3, DPH3, DPP8, DPY19L4, DR1,
DRP2, DSG2, DST, DTNA, DTWD2, DUSP6, DYNC1LI1, EBF1, EDC4, EDIL3, EEF1B2, EFNA1, EGFL7, EGLN1, EGR3, EHBP1, EHF, EHHADH, EIF2A, EIF2AK1, EIF2S1, EIF3A, EIF4A1, EIF4G3, EIF5B,
ELAVL2, ELF2, ELMOD1, ELOVL6, ELP1, ENOPH1, ENPP4, ENSG00000214265, ENSG00000228144, ENSG00000251184, ENSG00000254673, ENSG00000255330, ENSG00000255339, ENSG00000258653, ENSG00000260729, ENSG00000265303, ENSG00000266302, ENSG00000267740, ENSG00000273217, ENSG00000283228, ENSG00000283782, ENSG00000284057, ENSG00000284461, ENSG00000285238, ENSG00000285827,
ENSG00000285901, ENSG00000287694, ENSG00000287856, ENSG00000289694, ENSG00000289720, ENSG00000290315, ENTPD5, EP300, EPB41L3, EPHA4, EPHA6, EPHB1, EPHX2, EPM2AIP1, EPRS1, EPS8, ERC2, ERCC6L2, ERG, ERGIC2, ERLIN1, ERMP1, ERP29, ESRP2, ETS2,
ETV5, EVI5, EXOC6, EXT1, EXT2, EZH2, FAM168A, FAM204A, FAM219A, FAM220A, FASTKD5, FAT3, FAT4, FBXL16, FBXL17, FBXL19, FBXL20, FBXL5, FBXO11, FBXO21, FBXO22, FBXO28, FBXO30, FBXO42, FEM1C,
FERRY3, FGF13, FGF9, FHIP1A, FHIP2A, FIGN, FIGNL2, FKBP1A, FKBP5, FLVCR1, FMR1, FNIP1, FOSL2, FOXC1, FOXG1, FOXJ3, FRAS1, FRMD8, FRRS1L, FRS2, FST, FUBP1, FUT4, FUT9, FXR2,
FYTTD1, FZR1, G2E3, GABPA, GABPB2, GABRG1, GALC, GALNT13, GAREM1, GATAD1, GBA2, GBE1, GCLM, GCN1, GDA, GDAP2, GFM1, GGNBP2, GIGYF2, GINM1, GIT2, GLRA2, GLRB, GMPS, GNA13,
GNAQ, GNB1, GNB4, GNS, GOLGA1, GOLGA2, GOLGA7, GOLM1, GOLM2, GORASP2, GPD1, GPHN, GPNMB, GPR137B, GPR137C, GPR180, GPR27, GPRASP1, GPRASP2, GPRC5B, GPS1, GREB1L, GRIA2, GRIA3, GRIN2B,
GSK3B, GSKIP, GTF2A1, GTF3C3, GUCY1B1, GULP1, H2AC8, HACL1, HCFC2, HCN1, HDHD2, HEATR5A, HECTD2, HECTD3, HECTD4, HELZ, HERC1, HERC2, HEXA, HIPK1, HIVEP2, HIVEP3, HK2, HMG20A, HMGB1,
HMGCS1, HNRNPH2, HNRNPH3, HNRNPK, HNRNPR, HOOK3, HOXC13, HP1BP3, HPS5, HS3ST1, HSPA12A, HSPA9, HTT, HYCC2, IARS1, IBA57, IFT70A, IFT80, IGF1R, IGF2BP2, IKZF2, IMMT, INO80D, INPP5B, INSIG1,
IPO13, IPO5, IPO8, IQCE, IQCJ-SCHIP1, IRAG1, IREB2, IRF6, IRS2, ITCH, ITGA6, ITM2B, JAG2, JAK2, JAKMIP2, JARID2, JOSD1, JPH1, KATNAL1, KBTBD2, KCNAB2, KCND2, KCNJ3, KCNQ3, KCNV1,
KCTD20, KDM4C, KDM5A, KDM6A, KDM6B, KDM7A, KHDRBS2, KIAA0232, KIAA0930, KIAA1549L, KIF13A, KIF14, KIF18B, KIF21A, KIF23, KIF26B, KIF2A, KIF3A, KIT, KLF11, KLF3, KLHDC2, KLHL14, KLHL15, KLHL2,
KLHL9, KMT2C, KMT5B, KPNA3, KPNA6, KRR1, KRT19, LAMA2, LARP1B, LARP4, LARS1, LATS1, LATS2, LCOR, LDLRAD4, LEMD3, LEO1, LFNG, LGR4, LIFR, LIG4, LIMCH1, LIN54, LIN7A, LIN7B,
LMO3, LMO7, LNPEP, LNX1, LONRF2, LPGAT1, LPIN1, LRIF1, LRP6, LRPPRC, LRRC58, LRRC7, LRRC8B, LRRC8D, LRRN3, LRRTM2, LRRTM4, LSM11, LSM8, LSS, LUC7L3, LY75, LY75-CD302, LYSMD3, LYST,
MADD, MAGOH, MAL2, MAN1A1, MANEA, MAP1B, MAP2, MAP3K1, MAP3K6, MAP3K7, MAP4K3, MAP4K4, MAPRE2, MARCHF5, MARCHF7, MARF1, MARK1, MARS1, MAST4, MATR3, MBIP, MCC, MCM3, MCRS1, MDH1,
MDM4, MDN1, MED13, MED14, MED17, MEMO1, METAP2, METTL17, MEX3B, MFHAS1, MGAT4A, MICU3, MID2, MIEF1, MIER3, MIMS1, MLLT3, MMGT1, MMP16, MMUT, MOB4, MON2, MORF4L1, MPHOSPH9, MRAS,
MRFAP1, MRPL42, MRPS35, MRTFB, MSANTD2, MSANTD4, MSI2, MSL2, MTARC1, MTBP, MTCH1, MTCL1, MTCL3, MTDH, MTERF3, MTMR12, MTREX, MX2, MXI1, MYCN, MYH10, MYO1B, MYO6, MYRIP, MYSM1,
NAA15, NAA35, NACC2, NAGK, NALCN, NAP1L2, NARS1, NBEA, NBEAL1, NBR1, NCAPG, NCBP3, NCOA1, NCOA4, NCOA7, NCOR1, NDUFA11, NDUFS4, NECAB1, NEDD1, NET1, NF1, NFAT5, NIPAL3, NIPBL,
NKRF, NLK, NOTCH2, NOVA2, NPHP3, NPHP3-ACAD11, NPTX1, NR1D2, NR3C2, NR5A2, NRBF2, NRCAM, NRDC, NRIP1, NSUN3, NTPCR, NTRK3, NUCB2, NUDT3, NUMB, NUP153, NUP160, NUP188, NUP50, NUP98,
NUSAP1, NYAP2, OAZ2, OGA, OGFRL1, OLFM1, OLFM2, OPA1, ORMDL3, OSBPL11, OSBPL3, OSBPL6, OSBPL8, OXSR1, P2RY12, PACSIN1, PAK1, PALM2AKAP2, PAQR3, PARP12, PARVA, PATJ, PATZ1, PCDH11Y, PCDH8,
PCDH9, PCDHGB4, PCDHGB5, PCF11, PCGF3, PCGF5, PCLO, PCM1, PCNX1, PDCD4, PDCD7, PDE12, PDE3B, PDK4, PDS5B, PEAK1, PEG10, PEX1, PGRMC2, PHACTR3, PHB2, PHF3, PHIP, PHLDB2, PHLPP1,
PHLPP2, PHYHIPL, PIGBOS1, PIGN, PIK3C3, PIKFYVE, PIP4K2B, PIP4P1, PIP5K1A, PJA2, PKP4, PLA2G12A, PLAG1, PLAGL2, PLAUR, PLCXD3, PLEKHA8, PLEKHG3, PLK4, PLPPR4, PLS1, PLSCR4, PLXNA1, PM20D2, PNISR,
POGZ, POLH, POLK, POLQ, POLR3F, POMP, POT1, POU2F1, POU3F3, PPAT, PPFIA1, PPFIBP1, PPIG, PPIL2, PPIP5K2, PPM1A, PPM1E, PPM1K, PPP1R12A, PPP1R12B, PPP1R3D, PPP1R9A, PPP2R3A, PPP2R5A, PPP2R5E,
PPP3R1, PPP4R1, PPP4R2, PPP4R3A, PPP6C, PPP6R3, PPWD1, PRDM16, PRDM2, PRDX6, PREP, PREPL, PREX1, PRICKLE1, PRIMPOL, PRKAG2, PRKAR2A, PRKAR2B, PRKCB, PRKCE, PRKRA, PRLHR, PRMT3, PRRC2C, PSIP1,
PSMB4, PSMD14, PSMD2, PSMD5, PTBP2, PTBP3, PTCH1, PTDSS1, PTGES3, PTK2, PTP4A1, PTPN13, PTPRD, PTPRG, PTPRO, PTPRZ1, PUM2, PUS7L, PXK, PXN, PYGO1, QRICH1, QSER1, QTMAN, RAB21,
RAB3GAP1, RAB4A, RAB5A, RAB5IF, RABGAP1L, RABGEF1, RABGGTB, RAC1, RAD50, RALYL, RANBP2, RANBP6, RAP1A, RAP1B, RAPGEF4, RAPGEF5, RASA1, RB1CC1, RBBP9, RBFOX3, RBL1, RBM12B, RBM26, RBM27-POU4F3, RBM3,
RBM39, RBMS1, RBMS3, RBMXL1, RC3H1, RC3H2, RCOR2, REEP1, REL, RELCH, REPS1, RESF1, REV1, RFX7, RGS3, RHOBTB1, RICTOR, RIF1, RIMOC1, RIOK3, RLIM, RMND5A, RND1, RNF114, RNF13,
RNF169, RNF17, RNF213, RNF216, RNF44, RNFT1, ROBO1, RORA, RPAP3, RPGR, RPH3AL, RPS29, RPS6KC1, RRP15, RSBN1, RSPO2, RSPRY1, RSRC2, RTN3, RTN4, RWDD2B, SAMD4A, SAMD4B, SAP130, SARAF,
SASH1, SATB2, SBNO1, SCAF4, SCAMP5, SCG2, SCHIP1, SCN1A, SCN2A, SCOC, SCRT2, SDE2, SEC11A, SEC31A, SEC31B, SEC61B, SECISBP2L, SEH1L, SELENOT, SEMA6D, SEPHS1, SERF2, SERP1, SETD2, SF3B3,
SFMBT1, SFT2D2, SGK1, SGTB, SH3D19, SH3GLB1, SIK2, SIKE1, SINHCAF, SKI, SKP1, SKP2, SLAIN1, SLC12A6, SLC16A9, SLC17A5, SLC18B1, SLC1A1, SLC1A2, SLC1A4, SLC23A2, SLC24A2, SLC25A37, SLC26A5, SLC30A9,
SLC31A1, SLC33A1, SLC35A5, SLC38A9, SLC40A1, SLC41A1, SLC41A2, SLC44A1, SLC44A2, SLC4A10, SLC5A3, SLC6A1, SLC6A17, SLC7A2, SLC9B2, SLF1, SLITRK4, SLITRK5, SLX4, SMARCA2, SMARCA5, SMC2, SMCHD1, SMG7, SMG8,
SMIM14, SMPDL3A, SNAPC1, SNRNP27, SNRPN, SNURF, SNX10, SNX13, SNX17, SNX18, SNX2, SNX27, SNX30, SNX6, SOBP, SOCS4, SOCS6, SOCS7, SORBS2, SORCS3, SORT1, SOS2, SOX11, SOX9, SP4,
SPATA2, SPEN, SPOPL, SPRTN, SPRY4, SPTBN1, SPTBN2, SPTSSA, SREK1, SRGAP1, SRP9, SRRM4, SRSF1, SRSF10, SRSF11, SSB, SSH2, STAG1, STARD13, STIL, STIMATE, STK33, STK38, STK38L, STMN2,
STON1, STON1-GTF2A1L, STX16, STX17, STX1A, STXBP5, STXBP5L, SUCO, SUGT1, SULT1B1, SUOX, SURF4, SWAP70, SYBU, SYN1, SYNE1, SYNE2, SYNE3, SYNJ1, SYNJ2BP, SYT11, SYT6, TAF2, TAF3, TAF5,
TANC2, TAOK1, TASOR2, TBC1D12, TBC1D14, TBC1D2, TBC1D22B, TBC1D23, TBCE, TBCEL, TBK1, TBR1, TCAF2, TCP11L2, TCTN2, TDG, TDRD7, TENT2, TENT4B, TET2, TGIF2-RAB5IF, THAP1, THAP9, THNSL1, THRB,
TIAL1, TIAM1, TIGAR, TIMM8A, TJP1, TLCD4, TLCD4-RWDD3, TLE4, TLN1, TLN2, TM2D1, TM2D2, TMBIM4, TMCC1, TMEM117, TMEM127, TMEM131, TMEM135, TMEM14A, TMEM170A, TMEM178A, TMEM185B, TMEM243, TMEM263, TMEM33,
TMF1, TMPO, TMTC3, TMX2-CTNND1, TMX4, TNKS2, TNPO1, TOGARAM1, TOMM70, TOP2B, TOPBP1, TOX, TP53INP1, TP73, TPCN1, TRAM1, TRAPPC11, TRAPPC14, TRAPPC8, TRHDE, TRIM2, TRIM33, TRIM59-IFT80, TRIP6, TRNAU1AP,
TROAP, TRPM7, TRPS1, TSC22D2, TSHZ2, TSPAN13, TSPAN2, TSR1, TUBA1A, TUBB2A, TUBGCP6, TUT4, TXNL1, TXNL4B, TYK2, U2SURP, UBA2, UBAC2, UBE2G1, UBE2V1, UBE2V2, UBE4A, UBN2, UBR2, UBR3,
UBR5, UBR7, UBXN7, UCHL5, UEVLD, UGGT2, UGP2, UHRF1, UHRF2, UIMC1, UNC119B, UNC50, UNC5B, UNC5C, UNC80, UPF2, USP16, USP24, USP27X, USP32, USP33, USP47, USP5, USP6NL, USP9X,
USP9Y, UTP18, UTP20, VAMP7, VAPA, VBP1, VCPIP1, VHL, VIP, VPS13A, VPS13B, VPS13D, VPS35L, VTA1, VTI1A, WASF1, WASF3, WBP4, WDFY3, WDR11, WDR20, WDR36, WDR43, WDR81, WNK1,
WNK2, WNK3, WRNIP1, WSB1, WTAP, XBP1, XPNPEP1, XPO6, XPR1, XRN2, YAF2, YME1L1, YPEL2, YRDC, YTHDF3, YWHAB, YY1, ZBTB1, ZBTB18, ZBTB2, ZBTB43, ZBTB8A, ZC3H11A, ZC3H15, ZC3H4,
ZC3H7A, ZCCHC3, ZCCHC8, ZDHHC17, ZFAND6, ZFHX3, ZFR, ZFY, ZFYVE9, ZMYM1, ZMYM2, ZMYM4, ZMYM5, ZNF277, ZNF281, ZNF300, ZNF326, ZNF384, ZNF385D, ZNF407, ZNF462, ZNF484, ZNF503, ZNF566, ZNF592,
ZNF644, ZNF652, ZNF655, ZNF711, ZNF770, ZNF805, ZNF891, ZRANB2, ZSWIM6

Targets supported by HITS-CLIP, Immunohistochemistry, Luciferase Reporter Assay, Western Blot, qCLASH, qPCR (1):
- USP25 (ubiquitin specific peptidase 25)

Targets supported by HITS-CLIP, Luciferase Reporter Assay (9):
ACVR2B, BMI1, CDH11, CTBP2, DNMT3A, ERBIN, KLHL20, SP1, SUZ12

Targets supported by HITS-CLIP, Luciferase Reporter Assay, Microarrays (1):
- VEGFA (vascular endothelial growth factor A)

Targets supported by HITS-CLIP, Luciferase Reporter Assay, Microarrays, PAR-CLIP, RNA-Seq (1):
SEC23A

Targets supported by HITS-CLIP, Luciferase Reporter Assay, Microarrays, PAR-CLIP, RNA-Seq, qCLASH (1):
- CFL2 (cofilin 2)

Targets supported by HITS-CLIP, Luciferase Reporter Assay, Microarrays, PAR-CLIP, qCLASH (1):
BAP1

Targets supported by HITS-CLIP, Luciferase Reporter Assay, Microarrays, RNA-Seq, Western Blot (1):
- PPM1F (protein phosphatase, Mg2+/Mn2+ dependent 1F)

Targets supported by HITS-CLIP, Luciferase Reporter Assay, Microarrays, RNA-Seq, Western Blot, qPCR (1):
- FN1 (fibronectin 1)

Targets supported by HITS-CLIP, Luciferase Reporter Assay, Microarrays, RNA-Seq, qPCR (1):
LEPR

Targets supported by HITS-CLIP, Luciferase Reporter Assay, PAR-CLIP (2):
CCNE2, MYB

Targets supported by HITS-CLIP, Luciferase Reporter Assay, PAR-CLIP, RNA-Seq (2):
- ETS1 (ETS proto-oncogene 1, transcription factor)
- TIMP2 (TIMP metallopeptidase inhibitor 2)

Targets supported by HITS-CLIP, Luciferase Reporter Assay, PAR-CLIP, RNA-Seq, Western Blot, qCLASH, qPCR (1):
SMURF2

Targets supported by HITS-CLIP, Luciferase Reporter Assay, PAR-CLIP, Western Blot (2):
- FHOD1 (formin homology 2 domain containing 1)
- KRAS (KRas proto-oncogene, GTPase)

Targets supported by HITS-CLIP, Luciferase Reporter Assay, Western Blot (1):
RHOA

Targets supported by HITS-CLIP, Luciferase Reporter Assay, qCLASH (2):
- IKBKB (inhibitor of nuclear factor kappa B kinase subunit beta)
- ROCK2 (Rho associated coiled-coil containing protein kinase 2)

Targets supported by HITS-CLIP, Luciferase Reporter Assay, qPCR (1):
- PKIA (cAMP-dependent protein kinase inhibitor alpha)

Targets supported by HITS-CLIP, Microarrays (25):
DACH1, NDRG1, RECK, VLDLR, CEBPD, ST3GAL2, ZNF697, SATB1, ATP2A2, GLCCI1, UBE2I, ATP8A1, PRICKLE2, CEP41, GLI3, MTSS1, DOCK10, HFE, FARP1, GPC6, PAM, PAG1, SEC14L2, TTLL7, SH3PXD2A

Targets supported by HITS-CLIP, Microarrays, PAR-CLIP (9):
- GPM6A (glycoprotein M6A)
- ABHD4 (abhydrolase domain containing 4, N-acyl phospholipase B)
- NRBP1 (nuclear receptor binding protein 1)
- PLCG1 (phospholipase C gamma 1)
- NIN (ninein)
- TSC22D1 (TSC22 domain family member 1)
- ADGRL2 (adhesion G protein-coupled receptor L2)
- TFPI (tissue factor pathway inhibitor)
- VTI1B (vesicle transport through interaction with t-SNAREs 1B)

Targets supported by HITS-CLIP, Microarrays, PAR-CLIP, RNA-Seq (9):
- SYDE1 (synapse defective Rho GTPase activating protein 1)
- DENND5B (DENN domain containing 5B)
- DPY19L1 (dpy-19 like C-mannosyltransferase 1)
- AP1S2 (adaptor related protein complex 1 subunit sigma 2)
- PRKACB (protein kinase cAMP-activated catalytic subunit beta)
- CRTAP (cartilage associated protein)
- RAP2C (RAP2C, member of RAS oncogene family)
- OSTM1 (osteoclastogenesis associated transmembrane protein 1)
- TOB1 (transducer of ERBB2, 1)

Targets supported by HITS-CLIP, Microarrays, PAR-CLIP, qCLASH (2):
- RHOT1 (ras homolog family member T1)
- PIM2 (Pim-2 proto-oncogene, serine/threonine kinase)

Targets supported by HITS-CLIP, Microarrays, RNA-Seq (10):
- HIPK3 (homeodomain interacting protein kinase 3)
- AMFR (autocrine motility factor receptor)
- COPS8 (COP9 signalosome subunit 8)
- ZSWIM4 (zinc finger SWIM-type containing 4)
- KRT80 (keratin 80)
- DIXDC1 (DIX domain containing 1)
- NRP1 (neuropilin 1)
- HAS2 (hyaluronan synthase 2)
- DZIP1 (DAZ interacting zinc finger protein 1)
- JAZF1 (JAZF zinc finger 1)

Targets supported by HITS-CLIP, Microarrays, RNA-Seq, TRAP, Western Blot, qPCR (1):
- ZEB2 (zinc finger E-box binding homeobox 2)

Targets supported by HITS-CLIP, Microarrays, RNA-Seq, qCLASH (3):
FSCN1, MCFD2, PPP1R18

Targets supported by HITS-CLIP, Microarrays, qCLASH (2):
- SEMA4C (semaphorin 4C)
- SLC20A1 (solute carrier family 20 member 1)

Targets supported by HITS-CLIP, PAR-CLIP (212):
S100PBP, TSN, XKR8, SON, MTO1, ODC1, CELF1, DUSP3, MAP7D1, RTF1, NAP1L1, ECH1, CTNND1, MAPK1, CCND2, EPHA2, PAN3, ALMS1, CCT8, SESN1, SRRT, TUBB, NOP10, GABPB1, KIDINS220,
TRIO, PIGV, NDFIP2, THOC2, RAB7A, PPP2CA, WAPL, TCF4, EXOC6B, TUFT1, RRAGA, MYO9A, SPDEF, USP31, RASA2, PEDS1-UBE2V1, G3BP1, HIF1AN, SLC25A44, KLF12, INPP4A, HIC2, SIRT1, LSM14A, TMEM170B,
REV3L, MRPS21, CERS2, ABHD17B, KDM3B, SLC25A38, SLC25A3, FBXO33, FAM13B, BCL9, IPO7, KPNA1, SHOC2, ORMDL1, MBNL1, HMGB3, TBL1XR1, TRERF1, HMBOX1, PHF12, ZNHIT6, CARF, GAN, FBXW7, RABGAP1,
UBE2W, ZNF516, HSDL1, TMED9, DLC1, CHRM2, JKAMP, ABL1, PPHLN1, DNAJB9, ZNF200, MERTK, RIMS1, EFR3A, SESN3, SLC16A1, ANKRD52, NFIA, HUWE1, WSB2, TRMT10C, CLCN3, PPP1R10, SP3, DSTN,
CPEB2, CHD7, NUFIP2, UNKL, RBM27, TRRAP, SLC71A2, ABL2, HAPSTR1, CHD1, EPC2, OGT, ZNF148, MLLT10, NR3C1, GABARAPL2, ANKRD44, ATP5MC3, RALBP1, C21orf91, NCOA2, TENT4A, C5orf24, CNOT1, PARG,
CBX5, PUM1, TOMM20, SLK, DOCK7, HNRNPH1, PWWP2A, DHX9, SLC30A1, FAT1, OXR1, ZFC3H1, CITED2, CCT4, GTF3C2, SMC1A, PPP2R5C, RAB5B, DNAJB14, GMFB, PPT2, NSD3, CCNT1, TAB3, SEMA6A,
GIGYF1, FLNA, TCERG1, MEF2D, PAPOLA, RBM33, ATP6V1E1, ROCK1, ZBED4, NR2C2, MITF, ARID4A, TBP, RAD54L2, TTF2, ATR, ARIH1, PAK6, APLP2, ZBED6, UBQLN1, MRPS31, PRR3, BCL9L, ARFGEF3,
YTHDF2, CNOT11, SMC4, ADAM10, TRIM23, SPIN1, RNF145, DCUN1D3, GPATCH8, CCNYL1, HSPA4, ARPC2, SENP6, SMAD5, NMT1, MTF2, EGFR, ZBTB34, ZNF518B, GAB1, RLIG1, MAP3K2, NCOA3, SHISA5, USP42,
BICD2, RBM12, PDIK1L, CBX1, ZFAND5, MUL1, MYCBP2, UBE2D1, DESI1, PCYOX1, SYT1, CSNK1G3

Targets supported by HITS-CLIP, PAR-CLIP, RNA-Seq (22):
CARNMT1, CRKL, CUX1, DENND6A, DNAJC3, EPDR1, FNDC3B, FOXP1, LBR, MAPRE1, MED1, MGAT2, PAK2, PDGFA, POLR1F, QKI, REEP3, SAR1A, SLC35B4, SLC35F5, SNTB2, VMP1

Targets supported by HITS-CLIP, PAR-CLIP, RNA-Seq, qCLASH (16):
- KLF6 (KLF transcription factor 6)
- RBFOX2 (RNA binding fox-1 homolog 2)
- DUSP1 (dual specificity phosphatase 1)
- SLC30A7 (solute carrier family 30 member 7)
- SCD (stearoyl-CoA desaturase)
- CDC25B (cell division cycle 25B)
- MARCKS (myristoylated alanine rich protein kinase C substrate)
- MPRIP (myosin phosphatase Rho interacting protein)
- CERS6 (ceramide synthase 6)
- MEX3D (mex-3 RNA binding family member D)
- GXYLT1 (glucoside xylosyltransferase 1)
- HSPA13 (heat shock protein family A (Hsp70) member 13)
- SLC4A7 (solute carrier family 4 member 7)
- RIC1 (RIC1 partner of RAB6A GEF complex)
- HIPK2 (homeodomain interacting protein kinase 2)
- MMD (monocyte to macrophage differentiation associated)

Targets supported by HITS-CLIP, PAR-CLIP, qCLASH (44):
ACACA, ATP1B1, BIRC6, BLTP3B, CCDC117, CCNT2, CDK13, CNIH1, CNOT9, CPEB4, DCP2, E2F7, EIF4G2, ENSG00000198211, EPG5, FBXW11, FNBP4, GLG1, HCCS, HNRNPD, HSPA8, KBTBD6, KMT2A, LOC128125822, MDM2,
NOMO2, NUP155, PANK3, PHC3, PKD1, POLB, POLR1E, PPP1CB, PRPF8, RBSN, SLC25A36, SMARCC2, SPPL3, TAF4, TNFRSF10B, TOP1, USP14, WDR45B, YWHAG

Targets supported by HITS-CLIP, PAR-CLIP, qCLASH, qPCR (1):
PLK2
